Relations of Homo sapiens CALHM6 in curated interaction databases, through Pathway Commons

CALHM6 interacts with CBARP (IntAct/BioGRID) [PMID 32296183]; HSD17B13 (IntAct/BioGRID) [PMID 32296183]; JAGN1 (IntAct/BioGRID) [PMID 32296183].